regulation of monoatomic ion transmembrane transporter activity (GO:0032412)
Homo sapiens, miEAA, GO Annotations indirect mature

microRNAs (58):
- hsa-miR-4643
- hsa-miR-339-5p
- hsa-miR-148a-5p
- hsa-miR-5006-3p
- hsa-miR-6133
- hsa-miR-190a-3p
- hsa-miR-4428
- hsa-miR-4510
- hsa-miR-92a-3p
- hsa-miR-4789-5p
- hsa-miR-6873-5p
- hsa-miR-4728-3p
- hsa-miR-6760-5p
- hsa-miR-4755-5p
- hsa-miR-219a-5p
- hsa-miR-137-3p
- hsa-miR-6888-5p
- hsa-miR-508-3p
- hsa-miR-4311
- hsa-miR-520g-3p
- hsa-miR-371b-5p
- hsa-miR-4446-5p
- hsa-miR-5011-5p
- hsa-miR-371a-5p
- hsa-miR-6766-3p
- hsa-miR-5186
- hsa-miR-6758-5p
- hsa-miR-4659a-5p
- hsa-miR-372-5p
- hsa-let-7b-5p
- hsa-miR-3973
- hsa-miR-296-3p
- hsa-miR-670-5p
- hsa-miR-4776-3p
- hsa-miR-520h
- hsa-miR-4789-3p
- hsa-miR-8075
- hsa-miR-375-3p
- hsa-miR-4659b-5p
- hsa-miR-6127
- hsa-miR-4522
- hsa-miR-16-5p
- hsa-miR-4445-5p
- hsa-miR-6856-5p
- hsa-miR-4782-3p
- hsa-miR-6878-5p
- hsa-miR-1229-3p
- hsa-miR-466
- hsa-miR-2467-3p
- hsa-miR-5590-5p
- hsa-miR-5197-3p
- hsa-miR-335-5p
- hsa-miR-1277-5p
- hsa-miR-6079
- hsa-miR-616-5p
- hsa-miR-6130
- hsa-miR-6129
- hsa-miR-373-5p
